Organism: Candidozyma auris
Source: Gene Ontology annotations
Aspect: molecular function
Evidence codes: IEA electronic annotation

Genes annotated directly (1):
- B9J08_004496: enables, IEA

GO term: pyridoxine 4-dehydrogenase (NADP+) activity
Catalysis of the reaction: NADP+ + pyridoxine = H+ + NADPH + pyridoxal.
Identifier: GO:0050236
Synonyms: pyridoxine:NADP 4-dehydrogenase activity
Parent terms: is a alcohol dehydrogenase (NADP+) activity
